MKI67
Homo sapiens, miEAA, NPInter mature

microRNAs (10):
hsa-miR-331-3p, hsa-miR-615-3p, hsa-miR-505-3p, hsa-miR-1224-3p, hsa-miR-499a-3p, hsa-miR-208b-3p, hsa-miR-208a-3p, hsa-miR-328-3p, hsa-miR-221-3p, hsa-miR-877-3p
